Transcription factor: ZMAT1 (zinc finger matrin-type 1)
Species: Homo sapiens
Database: ChEA3 tissue library, hematopoietic
Content: genes co-expressed with the factor in samples of this tissue

Co-expressed genes (300):
CH17-262O2.1, NBPF13P, RP11-223J6.1, RP11-443P15.2, CTC-329H14.1, PDE4DIPP1, KCTD9P4, ADCK1, KB-1410C5.4, GEMIN8, SLC35G2, POU5F1P6, KB-1907C4.2, RC3H2, VPS37C, MTND2P30, FAM8A5P, SLC25A51P2, WDR95P, CMPK1, CDY18P, DYM, AC079150.2, RP1-241P17.7, RPL21P54,
FERRY3, OR7E55P, VN1R37P, HCRTR2, RP11-206L10.8, VN1R25P, RP5-1116H23.1, OR7E158P, RP11-297K7.1, AC105443.2, RPS3AP12, RP11-504P24.5, RPL23AP16, TRIM44, CCDC43, AC125232.1, RP11-509M23.1, RP5-867C24.1, GS1-309P15.3, C16orf46, INTS8, CTB-158E9.2, PITPNC1, AP000721.4, MTCO2P4,
RP11-570J4.1, DNAH6, CTD-2012J19.1, VN1R40P, RNF213, DACT1, MYNN, RRAGB, RP11-460N20.3, RP11-441M10.1, ZNF646P1, SEC23IP, ADH5P2, SLC38A11, ATAD3B, AC093616.4, SFXN2, TMEM220, AP000797.2, BSN, GOLGA6L17P, LRRC37A2, MALT1, POU6F1, IDSP1,
NPW, LACTBL1, MEIOC, RP11-15P13.1, IL36RN, MYPOP, AC159540.14, GUSBP6, KHNYN, NACAP7, AK8, GOLGA8H, NABP2, CNIH2, NHLRC4, FRMD8P1, CENPK, FBXL5, SAXO2, AP3S1, SRD5A3, RP11-343C2.10, ZNF682, GCFC2, CIBAR1,
CREB3L4, FBH1, RP11-142C4.4, QRSL1, MAPK8, RP11-173A8.2, CC2D2B, ZNF197, FBXO33, RP11-744H18.1, POLR1B, ASB1, DYNC1I2P1, PCCA, AGAP5, CIBAR1P1, AC004967.7, PRKX, DCLK3, HRH4, BICD2, IFRD1, IL18BP, CR848007.5, CR769776.3,
SSBP2, UGT2B4, IDS, POLG2, RP11-5P22.1, ZRANB2, ERHP1, TESPA1, CAPS2, TTC24, SNX25, AOX2P, ASPSCR1, EEF2KMT, SLC17A8, NBR1, BMPR1B, CCDC200, SORT1, AK9, HSD17B7, CCER2, RFTN2, TMEM14DP, ZNF451,
GOLGA8IP, RP11-17M15.2, AC104306.1, MTCO1P53, CTD-2501B8.5, SLC38A2, POMT2, CRADD, TRIM22, ZNF853, RP11-55J15.2, DDX10P2, CNTRL, RAB3GAP1, RPL22P11, CTD-2007H13.1, RP11-159H3.1, ATOSB, AC004980.7, MFSD8, GBP6, ZNF333, SLC7A5P1, ADRB3, FAM13B,
AMH, CCDC73, CDK14, RP11-420O16.2, WDR54, SDR39U1, ESR2, EGF, RPS12P5, COA8, OGT, RP11-534L6.3, ZFP3, SMC6, COMMD7, KLK7, RP11-453N18.1, PRKAB1, MCEE, DERL2, AL596220.1, NPM1P51, FAM169BP, RP11-600G3.1, KIAA1614,
PNISR, RPL36AP21, OAZ2, SMIM22, UBE3A, RP11-411B10.4, AC007679.1, AF186192.5, ARSF, CTD-2501B8.1, RPL36AP33, PROM2, RPL23AP75, ZNF23, WNK3, AC092651.1, AL356289.1, SUGP1, FRG1HP, AC009967.3, RP11-284B18.3, RP11-212F11.1, SPRING1, LINC00674, GAS7,
LUC7L3, LRP2BP, CDYL2, RP4-800G7.2, ZNF226, HHIP, AP000347.4, RP13-824C8.2, RBM12B, ATL2, CFHR4, HAP1, ONECUT3, ZPLD1, ZDHHC22, QRSL1P2, ALPK1, AC105052.1, COX19, PCSK2, RP11-641C17.4, UGT2B25P, TULP2, IQCN, CES4A,
ODAPH, PRKD2, SYNE4, GYG2P1, TTC14, FKRP, PBLD, PPIL3, MIR1915HG, BDP1P, TTBK1, PHF20L1, CDNF, WASL, PHLPP1, ZNF655, CFAP91, CRACR2A, MYO18A, WDR19, SNAPC1, SLC28A2, SETSIP, MTND5P12, ZNF728,
PLA2G4D, RP11-481H12.1, ZNF283, SYNPO2L, RP11-110J1.2, PTAR1, HINFP, ROCK1, AC019050.1, MGAT5, LIMS3, CFAP96, FBXW8, GAPDHP55, MAS1, RBIS, SMG1P1, RPL32P29, FAM30B, ZMYND8, NACA2, SLC30A2, RPS3AP17, RP11-544A12.5, RPL12P3
